ZC2HC1A (Homo sapiens): relations recorded in curated interaction databases

ZC2HC1A interacts with APP (BioGRID) [PMID 21244100, 21832049]; BICD2 (BioGRID) [PMID 28718761]; CAPS (BioGRID) [PMID 33961781]; CASTOR1 (IntAct/BioGRID) [PMID 25416956, 26186194, 28514442, 32296183, 33961781]; CBFA2T2 (IntAct/BioGRID) [PMID 32296183]; CDH1 (BioGRID) [PMID 35831314]; CEP120 (IntAct/BioGRID) [PMID 26638075]; CEP170 (IntAct/BioGRID) [PMID 26638075]; CEP44 (IntAct/BioGRID) [PMID 26638075]; CEP63 (IntAct) [PMID 35709258]; COG4 (BioGRID) [PMID 35831314]; COL8A1 (BioGRID) [PMID 33961781]; DCTN1 (IntAct/BioGRID) [PMID 26638075, 34079125]; DGKG (BioGRID) [PMID 33961781]; EGLN3 (IntAct/BioGRID) [PMID 32296183]; ELAVL1 (BioGRID) [PMID 19322201]; ERCC3 (BioGRID) [PMID 35831314]; EXOC8 (IntAct/BioGRID) [PMID 32296183]; HDLBP (BioGRID) [PMID 35831314]; HERC4 (BioGRID) [PMID 35831314]; HSPA1A (BioGRID) [PMID 32687490]; HSPA1B (BioGRID) [PMID 32687490]; HSPA7 (BioGRID) [PMID 32687490]; ILF3 (BioGRID) [PMID 35831314]; LASP1 (IntAct/BioGRID) [PMID 25416956].
ZC2HC1A interacts with MAD1L1 (BioGRID) [PMID 35831314]; MAPRE1 (BioGRID) [PMID 34079125]; MAPRE3 (IntAct/BioGRID) [PMID 32296183, 34079125]; MAPT (IntAct) [PMID 35063084]; MYC (BioGRID) [PMID 29467282, 35013218]; MYCN (BioGRID) [PMID 35013218]; NCK2 (IntAct/BioGRID) [PMID 32296183]; NT5DC2 (BioGRID) [PMID 35831314]; PAK1 (BioGRID) [PMID 35831314]; PCBP1 (BioGRID) [PMID 27684187]; PPP1R21 (BioGRID) [PMID 35831314]; RAD54L2 (IntAct/BioGRID) [PMID 32296183]; SCPEP1 (BioGRID) [PMID 35831314]; SEC23A (BioGRID) [PMID 35831314]; SEC61B (BioGRID) [PMID 35271311]; SOX2 (BioGRID) [PMID 34732716]; SP100 (IntAct/BioGRID) [PMID 25416956]; SPICE1 (IntAct/BioGRID) [PMID 26638075]; TRIM36 (BioGRID) [PMID 34079125]; TRIP4 (BioGRID) [PMID 27684187]; TUBA1A (IntAct/BioGRID) [PMID 27291054, 29568061, 34079125]; TUBA1B (BioGRID) [PMID 35271311]; TUBA1C (IntAct/BioGRID) [PMID 26496610]; TUBA4A (BioGRID) [PMID 34079125]; TUBB3 (IntAct) [PMID 27291054].
ZC2HC1A interacts with TUBB4B (BioGRID) [PMID 35271311]; USP16 (BioGRID) [PMID 35831314]; WBP4 (IntAct/BioGRID) [PMID 28838205]; WDR5 (BioGRID) [PMID 33472061]; XPO1 (BioGRID) [PMID 26673895]; YES1 (IntAct/BioGRID) [PMID 32296183]; ZFR (BioGRID) [PMID 35831314]; ZRANB1 (BioGRID) [PMID 35944360].